CHAGO-K-1
Homo sapiens, Harmonizome dataset Klijn et al., Nat. Biotechnol., 2015 Cell Line Gene Expression Profiles

Set type: cell line
Association: gene-cell line associations by differential expression of gene across cell lines
Measurement: gene expression by RNA-seq

High expression (994):
PAIP1, DDX23, ADCY6, ARF3, CCNT1, CD99P1, ASB8, POMK, MIR4701, KANSL2, C5orf34, DHRSX, PFKM, CPLANE2, FNTA, TMEM267, TMEM106C, SENP1, ZBED1, SCAF11, SLC38A1, ZBTB35, ATP11A, PWWP2B, PISD,
USP43, SIK2, NDUFA10, SDHB, DRC2, CLTCL1, PPP2R1B, HSPA2, RCC2, LAMA5, HGSNAT, UCKL1-AS1, ATP5F1A, LOC100132356, LOC648987, ZNF761, MOCOS, RPAP3, ACSF2, MTG2, STX16-NPEPL1, KAT6A, LOC100506639, MYNN, NADK,
STX16, NOC2L, TLE3, KSR1, ARID2, FBXO42, SDHA, POTEF, ANXA2R, ZBTB17, HEXIM1, TUBGCP2, IMPA2, SNRPD3, DMAP1, PLIN4, ADAMTSL4, GEMIN8P4, HIF1AN, DYNC1LI2, SLFNL1, CFAP263, CTPS1, SLC39A8, CUX1,
FANCM, CAPN10, PDZD2, PRSS54, FBLN1, TPM3P9, SLFNL1-AS1, AAMP, ZNF641, HSD17B1, AHCTF1, SIK1, LOC153684, EMC1, HDAC4, NPEPL1, ARHGEF16, LRRC47, ANXA9, SYCP2, MEGF6, PRKCZ, TARS2, YDJC, ECHS1,
SH3BP5, MTCL1, WDR73, ACACB, INTS3, SNX2, ADRM1, BANP, D2HGDH, NEK11, UCKL1, FHDC1, CROCCP2, CABIN1, AKT1S1, TAF4, CHTOP, FGD5, FLAD1, MEIOB, NAPRT, CMC2, RAB22A, DNAJC16, TUFT1,
PANK4, SLC48A1, RTEL1, DIS3L2, DHX38, PHC3, DHODH, PPP1R3D, MTX2, CASP9, NFS1, C1orf159, SLMO2-ATP5E, TIGD5, KRABD3, LINC00938, FOXRED1, QTRT2, ATPAF1, SPIRE2, MCCC1, TRMT2A, PDCD6, SLC2A4RG, DGCR6L,
RCAN1, DENND4B, AVPI1, SZRD1, SLC45A4, MORN1, NELFCD, MORN3, DLD, PRPF6, SLC49A3, CENPN, GATB, C3orf38, TDRKH, BZW2, CHAD, KLHL27, BNIPL, ILF2, ABCF3, ZNF813, THAP7, RHPN1-AS1, SOX13,
PIK3C2B, ZNF687, UBR4, MEPCE, RMND5B, GPBP1L1, TOE1, ZNF525, POU2F2, PRELID3B, RTL10, SLC7A5, PIEZO1, NECAB3, ABCB8, NIT1, TRIM41, PC, EDC4, CATIP, DHX34, METRNL, ATP5F1E, PIGG, RECQL4,
SH3GLB2, LOC100506207, YTHDF1, SLC39A4, ZNF595, UBAP2L, CDC23, TBL3, ZBTB11-AS1, BCL9L, MIGA1, GPR156, ZNF592, TCF25, B3GALT6, PSMA7, PPIL2, GNB1L, DRC4, ZBTB7B, SPEN, FAM217B, COG4, KLHL17, IFT122,
GIGYF2, CENPL, RPS21, GMEB2, USP21, CYP1A1, LOC100289580, ARK2N, DDI2, NAXD, PLEKHM2, NDUFS1, EPPK1, LSM14B, OAZ3, BCS1L, JPH3, ZC3H18, TRIP12, VPS9D1, MINDY1, TMEM79, GRAMD1C, TMEM69, DEDD,
HOOK2, FLJ32255, CENPBD1P, URAHP, LZTR1, FAAP20, SLC25A1, ZC3H3, FOXO6, DMXL1, MUC1, EDC3, AJM1, NSD1, PRR12, FKBP11, TGFBR3, LMTK1, CEP104, TSC2, RGS9BP, PDE8A, SMOX, NRG4, MAPK1,
EEIG2, GRAMD2A, LOC729737, RHOV, LOC100652894, WDR90, PI4KB, ZNF74, TXNRD2, ELMO3, NDUFS2, NBPF1, TFIP11, MRTO4, ZNF346, TFEB, SEC62, RHBDD3, ASMTL, FASN, CHMP1B, CCSAP, CMTR1, PNKP, HSPA9,
JAKMIP3, PSMB4, LOC100132287, STAC2, COMT, ATP6V1B1, SNAPIN, RHOU, TFB2M, TMEM25, ZGPAT, HDAC7, FANCA, FASTKD4, VAPB, TONSL, MIB2, MRGBP, WNT10B, ACTR6, RASL11B, SHC1, CHCHD10, LINC00471, NDUFB8,
RHPN1, SPG7, MESP1, MUTYH, GFER, PRUNE1, STAT3, PLEKHG4B, SETDB1, INF2, XRCC1, CRIP1, ELP2, VWA1, MORC2, LOC100505666, MRPL9, DDX28, AURKAIP1, LOC100506730, SMIM12, RCC1L, DNAJC30, PSMD4, MOCS3,
OBSCN, POTEKP, SLC25A28, E4F1, GID8, ZNF777, NMB, PPIE, KLHL26, COXFA4L3, SDHC, KIF2C, S100A13, LETM1, PPP1R16A, GTPBP3, TIGD1, ZNF692, SLC3A2, LOC100134822, JDP2, ZNF512B, NFYC, POLR2A, KLHL22,
MAPK15, LOC100288069, DCST1, FASTKD2, VAV2, DNAJA3, ZNF672, EPG5, SLC27A3, PILRB, TOMM6, BEGAIN, TBC1D2B, CFAP45, NUAK2, PEX10, RAB40C, TMCO4, IREB2, FBXL17, TMEM191A, PUSL1, MICOS10, GATA2, KLHL36,
PIF1, PPP1R15B, CRTC3, UHMK1, NSUN5, MTSS2, PPDPF, GSEC, SCRIB, HSD17B4, INTS14, CDH26, MIR4761, DCAF8, GDPD3, SBDSP1, P4HTM, KAZN, SCAND2P, NNT-AS1, RGL3, GUCD1, USP19, ESYT2, DUS2,
PYGO2, MTG1, ZNF142, ACAD9, MTX1, CXXC5, SS18L1, RAB17, GLUL, MINDY4, MSRB1, UBE2L3, MROH6, INTS11, NPHP4, PTGER4, TSKU, THAP7-AS1, TMEM52, ATAD3B, LRFN4, WDR62, EML2, MT-CO1, PLCE1,
H3C10, PRDX6, NLRX1, ADAT1, MPPE1, PASK, CACNB3, SLC2A11, MAST2, DVL1, TFR2, BBS2, JAK1, PLEKHG4, FBXO27, MAP7, PRICKLE4, NOCT, MTHFSD, MTMR3, SH3BP5L, ZNF282, TCAF1, FRG1BP, ATP6V1A,
MGST3, LOC728613, LYSMD1, HSD11B2, DNAJC27-AS1, KLHDC4, MPZL3, JADE2, FYN, TCEAL9, SDHAP3, SLC33A2, PIP5K1A, C17orf107, RRP7A, BRAT1, GJA9-MYCBP, TNFRSF18, MIR937, MAIP1, RAB4A, SMARCA5-AS1, NAE1, MYCBP, RXRA,
CNNM4, LOC100287049, MRPL55, PTPRF, ATAD3A, BEX3, VPS9D1-AS1, SCO1, LOC100507395, PROSER2, HSPBP1, DHRS2, WRAP73, VPS72, ZNF707, MIF-AS1, IQANK1, ASH1L-AS1, DARS2, OXCT1, PROM2, PPP2R3B, PAK4, MIF, TENT5B,
COQ9, UBOX5, H19, SF3B3, GUSBP11, MDH2, N4BP3, FSCN2, RAVER2, HIC2, SDF4, INMT-MINDY4, PRRC2C, TSEN34, OSER1-DT, BAIAP2L1, DUSP1, SYNE4, DUSP12, NDUFC1, ZNF385A, PAXX, ZNF862, ZNF778, DYNC2I1,
ARMC7, SLC31A2, FBXL6, CLPX, MC1R, U2SURP, H2AC11, CWF19L1, DIDO1, EEF1A2, GOLPH3L, TRPM7, TOP3B, C19orf48P, PIM3, PRCC, TCFL5, SPHK2, SCAF1, FAAH, IFT70B, COQ8B, IRF2BP1, KIAA1671, MSL3B,
CSPG4, RAB12, OTUD4, ZNF598, LMTK3, CSTF1, HDGF, STIL, IFT70A, MIR3661, H1-2, H2AC13, SNRNP200, TOMM40L, H2BC11, RHOB, AP1B1, H4C8, SPEN-AS1, UMPS, FCSK, BCAT2, OSBPL2, MRPL43, DIPK2A,
MIR1291, CDK10, FARSB, BBX, NECTIN4, SNORA64, LOC100506136, SNHG9, PDE4D, SNX24, H2BC5, HIRA, RGL2, TLCD1, ODAD1, AIFM3, SNORD23, CABLES2, FASTK, NAA50, TAF1C, XPNPEP3, DLG5, PPOX, CBX4,
SLF1, GDF9, LRRC14, CLUH, CRYBG2, AP1G1, PDE8B, RPS2, ECH1, ST3GAL4, PCCA, PDF, CROCCP3, CDK18, EIF4H, METAP1D, GPATCH1, GFOD3P, GPR179, TGIF1, NRAV, PHLDB3, MIR647, DNAL4, LRRC41,
LPCAT1, SKIDA1, UCK2, HAGH, MROH1, ATXN1L, PSMD1, KIF7, LOC100507373, SLC35D4, SLC38A2, NECAP2, SNAP29, FTCDNL1, GNB2, CRTC2, COQ6, CDK11B, SKIL, HLTF, CGGBP1, NPL, UBXN11, SAMD10, ZNF304,
CCDC24, USP5, AK9, CCNO, CCNE1, USF1, ST7-OT4, RTEL1-TNFRSF6B, DNMT3A, RAB20, DHTKD1, ARNT, ADAM15, MRM3, LOC100289097, ZNF774, HDHD2, TRAPPC8, PYCR3, ILKAP, PCDHB9, HTATSF1P2, SLC66A1, RPL22, WDR25,
ERCC5, ZNF571-AS1, MIR3610, CENPB, GTF3C3, C1orf35, TRAP1, NR2F6, TOGARAM1, TMEM184A, LOC100506286, COG8, NEURL4, IPO13, GAB1, PRMT7, GHITM, PPP5C, NCAPG2, CRKL, CSE1L, CKS1B, RGS19, RAPGEF3, LOC645513,
SGPP1, PCDHB13, U2AF2, PELP1, LOC93622, RUVBL2, TPRG1L, PLEKHG6, CRIP2, MOB3B, TUBGCP6, SLC44A2, ATAD3C, GAN, SAMD11, CPS1, ABCE1, TNRC18, GDPD5, GPAT2, ABHD16B, HAUS5, PITPNM1, IER5L, ATMIN,
NFYC-AS1, CENPT, ZNF496, SMAD2, UBAC2, STK11IP, NR4A3, CREM, COX15, SESN3, HIBCH, SFI1, C1QTNF6, INTS1, DBF4B, MED15, CTDSP1, GSE1, CAPZB, H2BC18, RNF26, PLEC, CIAO3, EXOC3L1, TTN-AS1,
ZNF695, ADAR, PROSER3, DDX27, ADIPOR1, EGFR, TNFRSF25, ZNF574, WDR5B, SEMA3B, MTERF4, FGFR3, ZNF276, WDR88, CPEB4, LOC391322, EFL1, GIGYF1, H2BC6, CLSTN3, PCCB, TUBGCP3, PCID2, TCEA2, LZTS2,
KIF3A, PUF60, ADGRL1, FAAP24, DUS4L, ZBTB11, TPD52L2, AGRN, LINC01347, OGFR, RDH13, NDUFS6, ALDH9A1, TMEM177, ULK1, PROSER2-AS1, AMOT, IQCC, SNORA2C, NIF3L1, TEAD3, KIF18B, SNORD125, LOC100133331, DCPS,
MIR4722, FEM1B, LMTK2, PI4KAP2, NUDT19, BIVM-ERCC5, TMTC4, CNOT4, SBF1, TP53BP1, MIR3653, C8orf82, GNAQ, BLVRB, JTB, TMEM231, OSBP2, PRR5-ARHGAP8, FBRSL1, MON1B, OGDH, ASMTL-AS1, DIS3L, EXOC3, METTL25B,
MFF, TUBGCP5, TRIM28, GNAS, KIAA0319, STK16, H2BC21, YY1AP1, ZNF614, IER3IP1, RRP7BP, ITGA2B, SZT2, JRK, BCR, LOC728752, NR1I3, CTBP1-DT, PIAS2, CSF1R, DDTL, TMEM139, GPR146, PALM, NCKAP1,
RANBP1, SNX27, NFKBIL1, UNC50, CHMP2B, RYR1, DDT, DROSHA, LIMK2, GRAMD1B, OAZ2, MINK1, UFC1, EXOC8, OSER1, RNF32-DT, H2BC12, MCM2, REX1BD, CHEK2, MYOM1, RAB36, POLD2, EPAS1, FOXJ3,
ABCB6, KLHDC10, NUP155, SARS2, PMS2P1, ARFGEF2, SDF2L1, SNAPC5, LRP5L, LRP5, ASH1L, ACO2, MRPL20, LOC148413, RAD54L, CSNK1A1, IFT54, ARF5, PTK6, POLR3E, INPP4A, ABI2, F12, ESRP2, GATAD2B,
PTP4A1, BCKDHA, KLF4, LYRM7, ATP7B, CDK11A, SLC2A3, CNOT9, KEAP1, PNKD, TIMM29, FLVCR2, TYW5, HDAC10, MYO9A, RELCH, SUPT5H, BACE2, GNPAT, ATP13A2, UBE2J2, SH2D2A, SLC39A1, SNHG11, IRGQ,
ANO7, CHTF18, ST20-AS1, ADPGK-AS1, PLEKHN1, NOL3, TMEM143, SENP3, FAM241B, CMTM4, ACSF3, UFD1, NUP133, STRN4, MAPDA, AARS1, APTR, FBXW9, CEP72, SACK1H, GPATCH2, LYPD3, SKIC8, EFCAB14, ZNF649,
PTCD1, LOC100506504, SOX15, ALDH4A1, ABCA17P, TSNAXIP1, COG7, S100A16, PEX1, ZNF526, HMGCS1, PEX11B, RPP25, TRMT1, TOMM70, RUSC1, CLASRP, ZNF335, PIPSL

Low expression (594):
TMEM109, CTNNAL1, ZNF430, TXNDC12, YIPF1, ENY2, SNX16, AK3, ZNF431, BCL10, TMED5, CIMIP2B, SLC30A7, SPIN4, SNORD67, SPATA31H1, CLTA, CLHC1, CCNJ, ILK, SLC25A32, ZNF714, UBE2R2, CSNK2A3, TPT1-AS1,
ZNF675, TRAF6, FLJ44635, LINC01278, FAM204A, FGFR1OP2, PSMF1, IWS1, MAP3K2, VPS54, XRCC5, C8orf44, ZNG1B, SEC23IP, NMD3, ZNF510, ARL5A, PDP1, POLR2D, TRAM1, CEP41, PTDSS1, LYPLA1, DDX18, SLC35C1,
STAM2, CD302, SLC39A13, MTCH2, PABPC3, SIRPB2, SLC2A12, EIF3F, MTDH, DLEC1, AMY2B, PEX2, MANF, GOLT1B, MAGED1, SEC22B, ZNF512, PM20D2, FAM168B, INTS8, TERF1, TPP1, WBP4, PSAT1, ZNF317,
RASSF4, NDUFS3, CHD1L, FHIP2A, DIMT1, PTDSS2, KRAS, ZNF557, AMMECR1L, GPSM3, CD58, CCDC73, STK38L, SNX30, ZNF22, YJU2, LIMS1, RNPC3, PGM5P2, VCPIP1, ABHD14A, BPNT2, KTI12, KPNA3, TAF10,
RMDN1, GEMIN2P2, SPTLC2, PLPP1, IFT25, SNORD37, LOC100130856, GLT8D1, IMPA1, TRAK1, MCMBP, LY75-CD302, ATP6V1H, ALG5, DEPP1, FUNDC2, GPAT4, BTBD10, VTI1A, MCTS2, GTF2F2, S1PR2, NUDCD1, LOC143188, RECQL,
DGCR11, SREK1IP1, SMNDC1, KANSL1-AS1, YAF2, HPX, SLC22A1, SMIM15, EIF3M, RHOA, RHOQ, CSNK2A1, SLC71A1, ZNF726, RBL1, COMMD9, DUSP10, ATG13, RPPH1, DYNC1LI1, MIR1227, LIN7C, EIF1B, GNG5, SGTB,
LOC646626, AZIN1, EXOG, SNPH, LOC100507634, ZNF620, PABPC1, JPT1, CCDC13, ESYT1, TTC17, TCEA1, SCAMP1-AS1, LDHB, C1orf52, VMAC, OSGIN2, AEBP2, ESF1, AIDA, CWC27, LRRC39, RPF1, SBF2-AS1, RBM3,
TGS1, ARMC1, ERBIN, RPL27A, NUP88, STIMATE, CZIB, ARHGAP24, PTGR1, CCDC50, RASD1, ZNF655, PLGRKT, ELOC, LLPH, ZNF33B, UCN, CSPP1, ACTR8, SMYD2, RHCE, MGC16275, DCAF13, TAF8, ARL15,
TMEM44, ERCC3, RIDA, RAB3GAP2, APRG1, SLC18A2, YWHAZ, FAR2, RPL7, NUDT15, DNAJC15, MRPL54, UBE2W, UBP1, AP1S2, WWP1, TBC1D20, CTR9, GAB2, TCTA, OXSR1, LOC728730, MUC6, NSMAF, ORC4,
CHURC1, ZNF706, METTL25, AP3M2, ZYG11B, EPS15, SS18L2, TRIM33, GPR68, RENBP, CREB3, CCDC107, PHTF1, GSTP1, PIGF, PPP1R21, CMTM6, ZNF718, LEPROTL1, ERGIC2, ATE1, DGKZ, TVP23A, STIMATE-MUSTN1, SELENOK,
ZNF85, MED21, SNRK, MIR3605, COPB1, BCAS2, API5, SPAG8, IKBKE-AS1, NACA4P, EVI5, ZNF195, GAL3ST3, LOC100506124, ZNF876P, NUFIP1, INAFM2, TMEM68, PAX8, EXOSC7, MARCHF7, SGTA, TCEANC2, PEX16, ITGA1,
TPT1, C10orf88, KANSL1L, CCDC91, MIR4800, NAA16, GTF2H1, KIF2A, ABHD6, SNIP1, LOC401052, DPYD, ARHGEF18, ELP6, SBSPON, MED4, GTF2E2, PSMD6, RTN2, APLN, TRMT13, ZNF26, FUT8, MISFA, ITGAM,
NFKBIE, ANTXR2, BAG4, KBTBD8, INPP5F, COG3, NUDT2, APOBEC3D, CRLS1, IL10RB-DT, MAPKAPK2, CERK, MIER3, PIP5K1C, FABP3, MGST1, FERMT3, EXT2, LINC00294, LRCH1, ZNF681, MOB3A, CCDC25, NANOS1, NUBP1,
TMEM70, RPS27L, SLC38A9, AP2A2, XPNPEP1, ETFRF1, MAGOH, BTF3L4, CTHRC1, PSPN, PYROXD1, TRIB1, RPS20, OAT, BMS1, TMEM59, GALNT7, MRPL17, VIRMA, RANBP3, SPOP, SIKE1, DAZAP2, UBR5, GPR62,
PLPBP, SCCPDH, CRLF3, RAB30-DT, MRPL15, PDCD6IP, FXYD5, NDUFAF5, EPC2, DNAJB5, CFAP418, ZNF785, TP53INP2, MADD, IKBKE, CCDC175, MIR22, GORASP1, CAPRIN1, EFCAB5, GNA13, MTF2, ARF4, PTPMT1, RAPSN,
UBA3, NOX1, LETM2, RABL2A, TWF2, TRMT10B, CREB3L1, NICN1, THOC7, RTCA, SHQ1, ARL14EP, CTNNA1, ARHGAP1, TIAL1, THAP1, BRD10, VEZF1, RNF122, CDCP2, ZNF442, TMEM164, UGGT1, NRAS, ZNF408,
USP4, YBEY, PIK3C2A, VAMP7, BUB3, ZNF688, MED19, ELAVL1, GDAP2, SMS, PRELID2, ESD, ZNF827, LRRC70, C11orf58, C2CD5, CELF1, MIR4700, ZNF608, TSC22D3, GPD1L, FKBP1A, CLASP2, EEF1AKMT2, ATIC,
NOTCH4, BNIP3L, MTFR1, DENND10, AOX1, RB1, HOOK3, CHCHD7, HCP5, PLCD1, ULK4, ZCCHC7, SLC39A3, ITM2B, MYDGF, UBAP1, KCTD6, ZBED5-AS1, STAU2, AKIP1, EIF3E, PCBP4, SPCS2, USP24, FBXO3,
KCNRG, ACER2, ACVR1, GPBP1, SLC35A3, BCCIP, BCLAF3, ACVR2B-AS1, VOPP1, ACVR2A, SMC3, LGALS8, PPM1E, VDAC3, RIC1, OSBPL9, CCDC138, RAB11FIP2, PGM2L1, RETSAT, NDUFAF6, RNF170, BTD, GDAP1, ARMCX5,
ATP8B3, FCMR, NEURL1, LIMS2, FBXL12, SERGEF, NDC1, RPAP2, POLR1D, PCGF6, GSR, CASP7, PRPF38A, TRIM13, ENTPD4, PPM1L, FBXO38, DCUN1D3, RPLP0P2, GPR137C, HERC6, GALNT12, WDR48, STRADB, STS,
PLCH1, GINS4, SLC12A8, RBIS, R3HDM4, CIMIP7, RPL5, ELP3, SAAL1, C20orf96, ZDHHC6, DIS3, ATP1A1-AS1, YTHDF3, MTMR7, UFM1, MMADHC, MOSPD1, SPON1, AMPD3, BACE1-AS, HNRNPA1L2, MAOA, C3orf18, SINHCAF,
CD27-AS1, PXK, DGKH, MTR, HMGXB4, ACO1, ANKS1B, RHOG, ZC3H10, MOCS2, KATNAL1, LDHA, MTIF3, CD44, GRIN3A, FAR1, CPED1, USP47, BPNT1, DMAC2L, MGAT2, GOLGA7, IFNAR2, ZNF554, PPP1R15A,
ZNF143, TMEM67, DERA, MFSD2A, SDCBP, SAP130, MKKS, KIF9-AS1, RWDD2A, KCTD21, NAP1L4, INTS6, SELPLG, APOBEC3A, UBE2V2, UBL5, TRPV4, IL10RB, ETNK1, PAPSS1, MRPS28, ABRAXAS2, PDZD8, MIR1909, CRTAP,
PLB1, PLAT, ZNF775, CDKL1, B3GLCT, SLX4IP, ATP6V0A2, HNRNPF, HAUS6, LOC407835, NBN, MTERF3, CCDC18, CA9, ZNF846, STRAP, LOC100506990, CATSPER1, PRPF40A
